decreased alpha,alpha-trehalase activity during cellular response to heat
Schizosaccharomyces pombe, PomBase single-locus phenotype annotations

A molecular function phenotype in which the observed rate of alpha,alpha-trehalase activity is lower than normal during a cellular response to heat.

Identifier: FYPO:0003464
Synonyms: decreased neutral trehalase activity during cellular response to heat; reduced alpha,alpha-trehalase activity during cellular response to heat
Parent terms: is a abnormal alpha,alpha-trehalase activity

Genes whose perturbation gives this phenotype (1):
- ntp1 (alpha,alpha-trehalase Ntp1): ntp1-S41A (amino_acid_mutation, Not assayed or wild type, Enzyme assay data) PMID:15965643
